Organism: Homo sapiens
Source: Enrichr library ChEA 2022
Set type: target genes near binding peaks of a transcription factor in ChIP experiments
Resource: https://maayanlab.cloud/chea3/

Genes (1596):
CARHSP1, NHSL3, DUSP1, NAE1, PIK3AP1, ANKRD53, SLC27A1, GCK, STAMBP, TERT, MMP25, SLURP1, CORO7, SLC11A2, FGF1, GATA5, ARHGEF15, GRID2IP, FAM156B, ARIH1, RELA, CFD, MORN1, PLXND1, CCDC12,
ERAS, PLEKHB1, SCPEP1, PRAF2, SLC6A19, ELANE, CELSR3, SAT2, RCAN3, IFNK, TUBGCP4, APTX, RPL11, DPY19L4, BRD3, PIM1, MPPE1, XCR1, DNAH10, EXOSC4, PFKP, NOL8, ZNF629, NPC1L1, ZNF654,
CHRM3, TMEM205, CCDC146, ROPN1, RIMS4, GNB2, ADH6, RSF1, GDF15, TNFRSF25, SAMHD1, EDC4, LCE1A, FCGR2C, POP7, DUSP11, NAA40, SYNGR3, RELN, MYH14, PGAP2, NDUFB9, MIPOL1, PSG5, LOC728743,
ANO2, MKNK2, YJEFN3, IGSF10, NRXN2, RECK, USP49, CCDC6, MIXL1, SEMA3B, AQP12B, POTEA, ARMC10, MYLK2, CEP120, EN2, HAVCR2, ZNF707, UHRF2, TLR9, BHLHE40, SLC38A3, EEPD1, YBX1, TOX2,
UNC13D, CLIP2, MAP1LC3A, PTPN12, SUPV3L1, MYO18A, ELF3, ZNF22, KRT71, TAOK2, SNRPE, ZFYVE21, CMBL, GCNT7, R3HCC1, NT5C1A, RNF182, PRRX1, CEACAM6, ANO9, PISD, POLA2, CPNE9, EIF3L, PPP1R16A,
PEMT, THAP3, SOCS3, ZNF709, EFCAB8, USP36, EIF4G3, CXCL1, FEN1, SLC34A1, SERPINA3, ART4, HIP1, NAPG, WNT10A, TMEM233, COG6, RGS14, ODF2, PCMT1, UBE2Q1, ZNF608, ITGAE, PLEKHG6, TEKT5,
ALLC, STK17A, ACAD10, TMEM141, CEACAM8, NRF1, TMEM213, NACAD, PHF19, MB, RANBP9, NFASC, ABLIM1, ANKRD12, ANKRD6, DDB2, WDR48, ZNF446, HSPG2, HSPA9, WDR18, PITPNA, FBXO10, TMEM151A, SERPINA4,
ATL2, MED7, PLAC8, CD4, SARNP, OR2V2, MMEL1, DNTTIP1, DNAJB8, TNP2, TMEM219, C2CD3, SLC23A1, CRTC1, CLCF1, OAZ1, PPIB, MED30, CREG2, PPP2R5D, UBAP2, ZBTB24, DPH5, CBX4, PSRC1,
SNCG, SIT1, ANKRD24, MAPK14, COQ6, PLAGL2, HSPA12B, UBE2Q2, SLC2A6, EZR, ZBTB47, BCL11B, GDF9, AP2A1, ERCC3, SFXN1, JPH3, ZFYVE26, RP9, PSMB2, PSKH1, ZNF732, ABCB1, PLEKHG5, PLVAP,
GATAD2A, EPCAM, USP37, UBE2A, GRTP1, TRIM4, PLEKHH1, VIM, CD9, FIGNL1, TMEM179B, TSPYL2, TNK1, ANAPC1, ZNF597, SCN8A, SYT6, PLEKHF2, AHNAK, FCGBP, RDH11, SERPINB6, CYP4A11, PIGG, CRYZL1,
WFIKKN1, RHOXF1, COPZ1, CCL19, IL5RA, MMP20, ATAD2B, DNMT3A, CHRNA6, TET3, SFMBT1, DPP3, KLHL31, CSE1L, S100A6, EIF4G2, SYNCRIP, KRT25, FDXR, SRRM3, STARD7, MTCH1, ZDHHC21, P2RX7, MAML1,
SCP2, EHHADH, MUC12, DDX56, UROS, LAIR1, IAH1, RIPK4, TK2, FAM181B, PAK4, RIMBP3B, ASRGL1, ZNF93, MYL12A, STK11, PKD1L1, NR4A1, MGMT, LELP1, CCDC90B, ALAS1, CNKSR1, KIAA0586, PCCB,
VCAN, OR4D9, GNG8, PAK2, SLC39A2, EREG, RNF38, MRAP, CST7, POLD1, CD82, LRP2BP, FADS2, GALNT6, TFE3, ATP8B3, HSPB8, APLNR, APOL6, NOL4, YTHDF1, ACRBP, SCARB2, HOXA9, ELOVL6,
ZBTB41, SLC25A45, FANCG, PSMA5, CAMP, IFT38, PROCR, FBXO17, NDUFA12, PLEKHA2, MAP3K13, KCNK12, SLC26A6, ECE2, TNRC6B, SPDYE3, PRDM11, ZSCAN23, AFTPH, ALG1L2, PIH1D2, SLC25A43, SCARF2, IRF5, TCEANC,
TM9SF4, MLLT3, TJAP1, KIF11, TBC1D16, LYPLA2, RECQL5, DAND5, CLCNKB, POTEE, TNFRSF1A, FXR1, OLFML2A, SDK2, TRIB3, SORBS2, IP6K3, MC5R, AQP3, SCRN1, ZNF222, PGD, RALGDS, SCRT1, HSD17B10,
EMP3, AQP10, CD300LF, BTN3A1, SLC29A4, PSMD13, ZNF747, NPC2, NAA15, TBC1D10B, TMEM106C, GABPB1, POLD4, SOX1, ZBTB43, TUBA4B, CREM, PSG3, GAA, RAB25, ARFGAP2, FBLIM1, UBE2F, KDM2A, MRAS,
CLTA, CBX8, OPLAH, LRRC47, BRD4, ELN, SYNGR2, SAA1, CDHR1, SPATC1, TMPRSS9, PPP1R13B, HBEGF, ZNF761, SIGMAR1, FRG2, P4HA2, EVI5, TBX1, BPI, E2F3, P4HTM, HOXA4, ITPRIP, KIF7,
KLF11, MTHFD1, USO1, PGS1, VPS28, OR6N2, SF1, LILRA2, GPR20, PXK, KLHL8, BDH1, LYZL4, UQCRHL, VCP, DHRS7, C1QTNF2, IGFBP1, NT5C2, TOB2, TIMM13, ACVR1B, FBXO34, SMARCE1, KHDC1L,
PBRM1, HSFX2, BBS1, LAIR2, ZNF517, IL4R, TMED1, SPIB, DCAF12, IMPA2, MYD88, CCDC69, CNN2, PQBP1, SYVN1, ANKDD1A, PAFAH2, TMEM156, CREB3, INPP1, TUT1, MLANA, CEP72, ZNF613, RHBDL1,
SIRT5, SPTLC1, TYW2, LRRC37A, HOMEZ, MAGEA6, GTSF1, NCKAP1L, FOXN1, WDR11, ZDHHC19, ACACB, SPAG8, ABHD11, RSPO1, OR2B6, AUTS2, AIRE, STAMBPL1, NADK, TYSND1, PPEF2, PIGM, OASL, ABCG1,
BLNK, DYNLL1, SNAPC4, FABP5, SAMM50, ARHGAP6, CSRNP1, PLCG2, GSTO1, MSX2, LMNB2, RELL1, TRAF7, CEBPZ, CLEC14A, DDX50, LCT, POU2F2, ZNF674, SLC6A18, PIGO, LITAF, PHYH, TADA2A, OPRD1,
ADPRHL1, PPIL1, CACNA2D4, FAM107B, TMEM72, NUP153, NOP16, KIAA1614, ZCCHC7, SCOC, KRT222, DGAT1, SSTR2, GMPR, LEP, ANXA4, AKR1E2, TXNIP, DCAF7, BACE1, OR5AN1, RMND5B, ACTR2, OR10J1, RSL1D1,
SNTA1, GRM8, TMEM202, C1GALT1C1, SAR1A, SUMF2, SLC6A3, NFKB2, MAP2K3, CXCL6, PRM2, LCN1, LHX6, KDM3B, CELF6, NDUFB6, AGFG2, EGLN2, ERI2, RBM20, INTS12, GLYATL2, SGSM1, ARFGAP1, MYO1G,
PLCL2, CASP14, GNE, BCAP31, NUDT16, NLRP12, RGPD6, FMO3, RNASEH1, FASTKD4, EEF1A1, ZNF280B, PLEKHO2, RPL7L1, ALOXE3, FAF2, RNASEH2A, VPS35, CDC42BPG, MINPP1, CYP20A1, MAP3K11, EYA2, NOTCH1, RBM17,
ACBD3, ATXN3L, RAB33A, MAP4K2, IFITM3, OR13H1, PRDX6, PACS1, UBB, TAAR8, ZG16, SIX1, TMEM167B, CHD7, PROC, FRAT1, DOC2A, PM20D2, EEF2K, HOXA3, UNC119, ENGASE, GIMAP7, GPR37L1, NDUFS7,
CD1D, ZNF318, RBX1, SPATS1, NFIB, L2HGDH, IL17A, CALB1, CDC34, GLYATL1, RPS26, RTN3, CNTN2, OR1I1, YIPF5, SYT7, COPS8, GP6, FAM186B, RCC1, COX8A, AFM, CCDC70, PIK3C2B, RPP14,
CEACAM19, HERPUD2, DNMT1, DUSP26, ZCCHC14, TLR2, ST3GAL1, MYOG, TSSK6, ATP6V0A2, TMEM41B, GOLPH3L, PTP4A3, SEH1L, UBE2R2, IFFO1, RALBP1, TYRO3, STK38, COL5A1, ZNF395, NMNAT3, ZFAT, FPGS, TRIM65,
FBXL15, IL31, ARGFX, CCDC127, MUSK, NRBF2, WDR86, GNG7, RHBDD2, TPPP, YPEL5, NFE2L3, TECPR1, FBXL3, BCORL1, CLEC7A, SIK2, MAP3K2, THEM4, HABP4, OSTM1, WDR91, PDLIM1, GTPBP2, SERINC5,
SLC39A11, IGFBP7, NNT, SPI1, ZNF561, KCNH4, CALCB, NFE2L2, ESPL1, HRAS, CD300LD, LRCH3, C1QTNF3, MYH7, LNPEP, NMU, EXOC3, ADCK2, CHMP1B, WDR20, TRIM43, MUC6, TRIM8, GJC3, PVRIG,
TPRG1, B3GNT7, ZNF713, NTNG2, NKD2, GNPTG, GANAB, EHD1, CCNDBP1, DEGS1, CTR9, ATOH8, STYXL1, THOC5, ZNF469, SF3B5, MEF2D, AUH, NCOA7, PROP1, ACTC1, CDK5R2, TINAGL1, CETP, ISYNA1,
KPNA3, BTBD1, AZIN1, FCER1A, RGPD8, ATOX1, AP1M2, THAP7, DAP, AGPAT2, CLDN19, COG3, KCNK9, RPS14, RFC1, AK2, ARHGEF1, GRPEL2, GPR146, PYGB, PKN1, TOMM6, PPP3R1, CCDC120, BARX1,
CST6, TP53RK, PEX7, HSD3B7, MUC17, HRNR, AKR7A3, PSD, SLC17A7, IRAK2, BMP3, SMARCA2, LILRA4, SPG21, STOX2, KCNC4, CLPB, CDC5L, SMPX, HS3ST5, AOX1, NUP98, WEE1, ADCY6, PRKG2,
PKNOX1, OR2AT4, GHRL, METTL3, CCL5, ADCK5, PARP10, PNMA2, AFP, ADAMTS10, CCT7, DPH1, RAB11FIP4, TMEM11, TRIM55, LUC7L2, DCUN1D1, TBK1, SCRG1, TMEM18, CCL16, ASB16, GTF2H3, NEU2, ETV6,
RHOD, SLC2A1, MARK1, NTSR2, TTYH2, SLC22A17, PCBP4, SCGB1A1, MAP7D1, ZSCAN21, ZNF703, PPRC1, TMEM135, SDC1, ARC, MYO15A, XKR7, DEFB132, ASGR1, EIF2AK3, GIMAP5, ATXN2, INPP5D, AAMP, RAB26,
UBE2H, MYL10, FRMD8, CRH, VAV2, KLHL9, SERPINB9, ZMYND11, OR2Y1, UVRAG, HRH1, NEUROG2, TLR6, ANKRD16, FOSB, GSTO2, PLEKHG4B, INO80E, MYL9, TMEM207, ATP6V0A1, LMAN2, ZNF7, RCOR1, SHKBP1,
KRT17, C2CD4B, DCTN4, UTP14A, NPR2, ASPG, GPX6, RFXANK, BEND6, ZNF836, USP45, COL13A1, NSUN5, XRCC3, RBM3, MYBPC3, OR10G2, RBM14, DNLZ, SLC45A4, MIB2, SPATS2, SERPINA6, ACTB, MYH6,
UQCR11, RNASE9, MS4A10, C3, KHDRBS1, CELF1, RPL37, ZNF385A, ITPKC, TBX6, NFS1, FICD, TIMM50, KRTAP4-12, CCM2, DUSP28, LARP4, PTPN13, CATSPER1, HPDL, P2RY14, SPATA24, SPDYC, EPHA10, SEC22B,
RRP15, PABPC3, TRNAU1AP, PIK3R4, STARD3, OR6K6, LAYN, GAL3ST3, ALDH9A1, MEX3A, RBM4, SLC25A33, B4GALNT4, HIVEP2, NFE2, RNF32, CCDC61, SERPINA1, ZKSCAN4, COX11, SYNRG, MCM5, GRB2, GPR3, MTA2,
RNF113B, POLM, ZC3H4, MTRF1, CCL3L3, ACAP3, RCL1, MTRR, CYP2W1, PRELP, ECD, SGTA, TRIM64B, FLNC, DNAH12, VGLL4, EI24, CA1, TMEM174, CACNA1C, NPY, TMEM151B, PHF3, SP100, GMNN,
PRSS53, CLVS1, FLRT1, TBC1D14, MAN2B1, LUM, KDM2B, KLK12, TSHZ1, SLC43A3, DNMBP, INSR, B4GALNT3, SET, TRAPPC1, CDK11A, ZNF280D, ZNF678, WASF2, RGP1, PTK7, TBXAS1, CCDC112, JAK2, DEK,
PIK3C2A, SLC22A7, PRKCD, ZNF197, SLC4A1, SNX29, GUK1, ADRB3, CFAP144, FBXO4, DVL3, WDR26, PIK3R2, MPV17L2, SMARCD2, RAB5B, RAB22A, LFNG, ENTPD6, NDUFAB1, ARL2, USH1G, FANCE, ZACN, APOD,
POM121C, GSC, OR10A4, BCL6, CBS, PSG11, FBL, TPCN2, KRT16, CD207, STX11, PCDHGC5, GATA1, ARL17A, POM121, ADH4, DPF2, RPS6KB2, TSNARE1, LRRC46, ETV4, HM13, SLC22A9, HSBP1, MTAP,
KRTAP20-3, EFHD2, KNDC1, UPP1, NFX1, STAC2, DNTT, NPVF, RIMBP3, EPN2, NFE2L1, GTSE1, PRSS16, SGSM2, ATG16L2, PLAA, LCN9, ZNF518A, SLC25A5, CD151, NHERF4, TRAF1, SNAPC3, TLR7, AQP1,
MNX1, ZNF799, L1TD1, CD5, CELA2B, DOCK8, RDH13, AIM2, RFX3, TTBK1, CAPSL, TLN1, PAQR7, SLC29A2, SYT12, NTN4, TNS3, TMC8, PCID2, TRIM25, ANAPC5, IKBKB, EIF4EBP3, SNX27, HSH2D,
PTPN2, CXXC5, P2RX1, CNOT3, PTGS1, SPATA7, SERPINE3, TNIK, FOS, TFPI2, CSTB, KRT86, EZH2, PDPN, CDK8, OSMR, ZNF76, ACVR1C, SHQ1, PYHIN1, AGPAT3, BID, PFKFB3, SLC5A7, CCIN,
MGST2, GPATCH1, UBLCP1, MAVS, POLR1A, RSPH1, ARID3C, LIX1L, RAB1B, CCDC158, DDB1, RAB4A, ZNF575, SRRM4, PLLP, TOP1MT, DENND1C, CLPTM1L, ZNF407, CHD5, ERMP1, ATP6V1D, APOBEC3A, KCNJ13, SLC22A12,
NMNAT1, SAP30BP, TIMM9, KCNG1, SULT6B1, FOXD4L3, CRIP2, PSME4, XK, ACRV1, SLC39A3, GIMAP2, PLA2G1B, PMVK, FOXF1, PLCG1, ZAN, ST3GAL3, PMM2, LILRB2, PCBD2, GPR162, KLRC1, SCAP, HES2,
TBC1D3G, NRAP, SNPH, FEV, BMS1, TOMM22, CDHR3, RAD9A, ZFPM1, CPA2, SLC6A13, TACSTD2, SUN2, HNRNPL, RPS6, CREBL2, KAZALD1, DENND2D, TNPO1, ACTR6, LTF, ZNF573, FER1L6, RAB12, CDC25A,
SLC30A7, ERC2, SH3TC1, CEP76, DCTN1, INSL3, BRWD1, GNA15, CAPRIN1, DLGAP5, DPYSL4, PTGER1, OTOP3, CAD, EGR1, SF3A2, CACNA1I, GGA2, CALU, TBC1D22B, MMP2, HOXB8, EXOSC2, HSDL2, ZNF845,
THUMPD3, TRIM50, TBC1D10C, BPGM, SLC35C1, PRR7, AZGP1, KIF24, AMN, RHBG, DNAJA1, CTAGE6, DDX52, STX1B, ZNF224, TOPORS, ZNF425, DMRT1, VPS13B, GCC1, PAQR9, RLF, ZNF490, HAAO, MPND,
ZNF277, ZMIZ2, DEFB123, MT1X, SLA, CPEB3, ESRRA, TMEM54, TSPAN1, NDUFS8, CAPN1, PGAM2, TPX2, PPA1, ANKRD35, MTIF2, CNTNAP4, XKR8, PHF11, ACTG2, ACVRL1, ARHGEF18, ADAM17, ASXL2, EEF1D,
S100A7, EXOSC3, IER5L, TRAF3, XRCC5, OTUB1, HEG1, VPS45, CFHR4, HS3ST6, PDLIM3, ACHE, SFXN5, TLL2, THEM5, GLB1L, PPP4R1, CPNE4, UCK1, FERMT3, ORAI3, HPGD, THRAP3, ATPAF2, CUL1,
HDAC2, SLC5A5, GFM1, RNF216, ACO2, ZSCAN10, CAP1, VDR, ADAM32, GDF11, OR6C68, ASAP3, RHOT2, AGBL4, ANKRD44, TOM1, PAX5, RPS6KA2, FGFBP3, COL19A1, CYP2A7, SNRPD1, RAB8A, GNB1, VPS29,
GUCA1A, TNFRSF8, KRT6A, ANGPTL7, ZNF546, NECAB2, THOC1, QRICH1, NEB, GJB2, MRS2, SCGB1D4, GJC2, ACOX3, BRD10, B4GALT1, USH1C, CD300A, ZNF347, KRT2, MBTPS1, LPCAT1, REL, SGK3, SHB,
TCEA3, RGN, CUL4A, IL6R, NUP54, MAPK8IP3, PSMC4, OR6C70, GPR55, CD276, VDAC3, TXNDC15, HDAC6, BIN3, CD14, VAV3, PPIAL4D, CRB3, MBOAT4, OR6C65, TP63, IQUB, ZC3H8, WDR33, DBNL,
DLL4, DCD, PROKR1, PRR5-ARHGAP8, PCDH12, TNFSF9, TMCO1, ZNF251, SIRT4, MAP3K6, KLHL22, TRPC1, CARD9, CLSTN1, CDKN2A, KPNA7, CPXM1, QSOX2, PLEKHH2, ANKS1A, RRAGD, PVR, CTNNAL1, SCUBE1, ZBTB5,
EEIG2, LIMS3, VIL1, MYO7B, PPP3CB, ANGPTL6, PSIP1, MOS, B3GNT4, EIF2S1, AFMID, MAFA, COL16A1, WDR83, PIGS, RILPL2, ATRNL1, PDPK1, OR10A3, HEBP1, RPF2, NOC3L, VLDLR, PROZ, NKAIN4,
TMEM179, HOXB13, IFT88, GRHPR, ICAM1, PRPF38A, CLN6, PTPRJ, MFNG, GPBP1, FBXO45, RPL35, ZNF609, ZNF777, MAPK8IP1, TLR8, BACE2, FAM163B, ZNF683, USP54, DTNBP1, GALK1, PPP1R2, CDC42EP2, UNK,
ATP6V0E1, NRP2, FAM53A, PLD6, ANO1, ZNF706, ADAP1, FARP1, CRTC2, SCN2A, DNALI1, ATP2C2, EPYC, CHAF1A, MEIS1, TMEM212, ZNF623, MAP2K5, HNF4A, HPCAL1, CDC6, FOXH1, HES7, ADORA2B, PGLYRP4,
RPS20, LYPLA1, SRGAP1, PPIE, TUFM, TP53BP2, ARHGAP8, SEC24A, NAV1, MLF2, PPME1, TCF12, TOM1L1, ADA, CHID1, STIM1, KPNA5, YME1L1, SNX8, FITM2, PRDM12, CSH1, MAPK13, GPCPD1, PDPR,
TMEM120B, ZNF700, GPHB5, SLC22A11, SLC36A4, SERPINB1, SOD2, NKAIN1, EPB41L5, CMTM2, SCYL2, NHERF1, SPRR2F, ZNF595, MICALL2, ATL3, RPS15, RHOQ, TRIM66, CLCA1, PRKAR1B, TP53BP1, JRK, VHL, SLC35B2,
CFL1, AP1S1, PTPRT, CLEC1A, ALOX12B, RSPH3, TFDP3, ARSJ, EHBP1L1, UBQLN4, MCPH1, TNKS2, STUB1, SNRPC, PLD4, ABHD3, GIMAP1, YPEL3, SLC25A20, PRKAA1, BTN2A1, CDCA7L, ERBB3, ETHE1, PCGF6,
PRG2, PLCD4, PHYHD1, TMSB4X, ZNF501, OTUD5, MRPS25, LTBP1, GAP43, MLF1, DYNC1H1, CCS, HPSE, MOB2, TNFAIP8, XTBD1, DYNLT1, RAB14, SEMG2, LPIN1, LIN28A, OR4K13, DNAJB5, RTN4IP1, TESK1,
CA6, SLC38A8, SH3GLB2, ZCWPW1, RHOT1, AK3, ARPC1A, LCN10, CD37, SLC4A5, CALHM1, RASGRP1, TMEM176B, BOD1, PDLIM7, ANGPT4, KIAA1549, GP1BA, TIGD5, EPHX1, POU2AF1

Gene set: P300 27268052 Chip-Seq Bcells Human
Study: PMID:27268052
